GO term: single-stranded DNA helicase activity
Species: Caenorhabditis elegans
Database: Gene Ontology annotations
Description: Catalysis of the reaction: ATP + H2O = ADP + phosphate, in the presence of single-stranded DNA; drives the unwinding of a DNA helix.
Identifier: GO:0017116
Synonyms: single-stranded DNA-dependent ATP-dependent DNA helicase activity; single-stranded DNA-dependent ATPase activity; ssDNA-dependent ATP-dependent DNA helicase activity; ssDNA-dependent ATPase activity
Parent terms: is a DNA helicase activity
Child terms with annotated genes: single-stranded 3'-5' DNA helicase activity (1)
Aspect: molecular function
Evidence codes: IBA biological aspect of ancestor; IDA direct assay

Genes annotated directly (2):
- dna-2 (DNA replication ATP-dependent helicase/nuclease DNA2): enables, IDA PMID:15745997
- helq-1 (Helicase POLQ-like): enables, IDA PMID:20122407; IBA

Genes annotated directly: contributes to, IBA (5):
- mcm-2 (DNA replication licensing factor MCM2)
- mcm-3 (DNA replication licensing factor MCM3)
- mcm-4 (DNA replication licensing factor mcm-4)
- mcm-5 (DNA replication licensing factor mcm-5)
- mcm-7 (DNA replication licensing factor MCM7)

Further genes annotated to more specific terms (1):
mcm-6
